familial episodic pain syndrome 2
Mus musculus, Alliance of Genome Resources disease annotations

A familial episodic pain syndrome characterized by adult-onset of paroxysmal pain mainly affecting the distal lower extremities that has material basis in heterozygous mutation in the SCN10A gene on chromosome 3p22.

Identifier: DOID:0111730
Synonyms: FEPS2
Parent terms: is a autosomal dominant disease; is a familial episodic pain syndrome
Evidence codes: IEA electronic annotation

Associated genes (1):
- Scn10a (sodium channel, voltage-gated, type X, alpha): implicated via orthology, IEA based on SCN10A (Hsa)
